TMEM131 (Homo sapiens): relations recorded in curated interaction databases

TMEM131 interacts with ACBD5 (BioGRID) [PMID 34079125]; ADAM30 (BioGRID) [PMID 33961781]; ADAM33 (BioGRID) [PMID 33961781]; B3GAT1 (BioGRID) [PMID 34079125]; B3GNT3 (BioGRID) [PMID 33961781]; BICD2 (BioGRID) [PMID 28718761]; BRICD5 (BioGRID) [PMID 33961781]; BTNL2 (BioGRID) [PMID 33961781]; C1orf54 (BioGRID) [PMID 33961781]; CDC42 (BioGRID) [PMID 31871319]; CEP135 (BioGRID) [PMID 34079125]; CFC1 (BioGRID) [PMID 33961781]; CHRNA4 (BioGRID) [PMID 33961781]; CHRNB2 (BioGRID) [PMID 33961781]; CHRNB4 (BioGRID) [PMID 33961781]; CHRNE (BioGRID) [PMID 33961781]; CKAP4 (BioGRID) [PMID 34079125]; CLEC12B (BioGRID) [PMID 33961781]; CLEC16A (BioGRID) [PMID 36538041]; CNOT1 (BioGRID) [PMID 33961781]; CNOT10 (BioGRID) [PMID 33961781]; CNOT11 (BioGRID) [PMID 33961781]; CNOT2 (BioGRID) [PMID 29395067, 33961781]; CNOT3 (BioGRID) [PMID 33961781]; CNOT6 (BioGRID) [PMID 33961781].
TMEM131 interacts with CNOT6L (BioGRID) [PMID 29395067, 33961781]; CNOT7 (BioGRID) [PMID 33961781]; CNOT8 (BioGRID) [PMID 33961781]; CNOT9 (BioGRID) [PMID 29395067, 33961781]; CSTL1 (BioGRID) [PMID 33961781]; CTR9 (IntAct/BioGRID) [PMID 26496610]; CXCL5 (BioGRID) [PMID 33961781]; DDX6 (BioGRID) [PMID 29395067]; DEFA1 (IntAct/BioGRID) [PMID 28514442, 33961781]; DEFA1B (IntAct/BioGRID) [PMID 28514442, 33961781]; DERL1 (BioGRID) [PMID 34079125]; DHH (BioGRID) [PMID 33961781]; DNAJB9 (BioGRID) [PMID 33961781]; DNAJC1 (BioGRID) [PMID 33957083]; DNAJC25 (BioGRID) [PMID 33957083]; DNASE1L1 (BioGRID) [PMID 33961781]; ECEL1 (BioGRID) [PMID 33961781]; EGLN3 (IntAct/BioGRID) [PMID 26972000]; ELAPOR1 (BioGRID) [PMID 33961781]; ELOVL5 (BioGRID) [PMID 34079125]; EMD (BioGRID) [PMID 34079125]; ESR2 (BioGRID) [PMID 29509190]; FBXO2 (BioGRID) [PMID 33961781]; FBXO6 (BioGRID) [PMID 22268729, 32409323]; FHIP2B (IntAct) [PMID 34882091].
TMEM131 interacts with FIBIN (BioGRID) [PMID 33961781]; FKBP2 (BioGRID) [PMID 33961781]; FKBP8 (BioGRID) [PMID 32877691]; GABARAPL1 (BioGRID) [PMID 32296183]; GABRA3 (IntAct/BioGRID) [PMID 28514442, 33961781]; GABRD (IntAct/BioGRID) [PMID 28514442, 33961781]; GFAP (BioGRID) [PMID 34079125]; GGH (BioGRID) [PMID 33961781]; GJD3 (BioGRID) [PMID 34079125]; GPIHBP1 (BioGRID) [PMID 33961781]; GRAMD1B (IntAct/BioGRID) [PMID 28514442, 33961781]; HLA-DRB1 (BioGRID) [PMID 33961781]; HLA-E (BioGRID) [PMID 26186194]; HLA-G (BioGRID) [PMID 33961781]; HSD17B11 (BioGRID) [PMID 34079125]; HSD3B7 (BioGRID) [PMID 34079125]; HSPA5 (BioGRID) [PMID 33957083]; IL5RA (BioGRID) [PMID 33961781]; INSR (IntAct/BioGRID) [PMID 35384245]; KLK15 (BioGRID) [PMID 33961781]; LLCFC1 (BioGRID) [PMID 33961781]; LMAN2L (BioGRID) [PMID 33961781]; LNPK (BioGRID) [PMID 34079125]; LRRC59 (BioGRID) [PMID 34079125]; LRRTM1 (IntAct/BioGRID) [PMID 28514442, 33961781].
TMEM131 interacts with LY86 (BioGRID) [PMID 33961781]; LYZ (BioGRID) [PMID 33961781]; LYZL1 (IntAct/BioGRID) [PMID 28514442, 33961781]; MAPRE1 (BioGRID) [PMID 34079125]; MAPRE3 (BioGRID) [PMID 34079125]; MCOLN3 (IntAct/BioGRID) [PMID 26186194, 28514442, 33961781]; MFAP4 (BioGRID) [PMID 33961781]; NCR3 (BioGRID) [PMID 33961781]; NINL (BioGRID) [PMID 28718761]; NRIP1 (IntAct) [PMID 35914814]; NTRK1 (BioGRID) [PMID 25921289]; NUP155 (BioGRID) [PMID 34079125]; OS9 (IntAct/BioGRID) [PMID 28514442, 33961781]; OTULINL (BioGRID) [PMID 31056421]; P2RX5 (IntAct/BioGRID) [PMID 28514442, 33961781]; PCDHB6 (BioGRID) [PMID 33961781]; PDGFRA (BioGRID) [PMID 33961781]; PDIA4 (BioGRID) [PMID 34079125]; PIGS (IntAct/BioGRID) [PMID 26496610]; PLXDC2 (IntAct/BioGRID) [PMID 28514442, 33961781]; PPP1CC (BioGRID) [PMID 30344098]; PRG2 (BioGRID) [PMID 33961781]; PTCH1 (BioGRID) [PMID 26186194, 26885983, 33961781]; PTPN1 (BioGRID) [PMID 32877691]; RAB7A (BioGRID) [PMID 34432599].
TMEM131 interacts with RAC2 (BioGRID) [PMID 31871319]; RACK1 (BioGRID) [PMID 32296183]; REEP5 (BioGRID) [PMID 34079125]; RHOC (BioGRID) [PMID 31871319]; RIGI (BioGRID) [PMID 32513696]; RMDN3 (BioGRID) [PMID 32877691]; RNF43 (BioGRID) [PMID 34702444]; RPN1 (BioGRID) [PMID 34079125]; RXFP1 (BioGRID) [PMID 33961781]; SDF2L1 (BioGRID) [PMID 33961781]; SEC61B (BioGRID) [PMID 32788342, 34079125]; SEC62 (BioGRID) [PMID 34079125]; SEC63 (BioGRID) [PMID 33957083]; SFTPC (BioGRID) [PMID 33961781]; SIAE (BioGRID) [PMID 26186194]; SIDT2 (BioGRID) [PMID 33961781]; SIRPD (BioGRID) [PMID 33961781]; SLC16A11 (IntAct) [PMID 28666119]; SOD2 (IntAct) [PMID 20195357]; SSR1 (BioGRID) [PMID 34079125]; ST7 (BioGRID) [PMID 29395067]; ST8SIA5 (BioGRID) [PMID 33961781]; STAU1 (BioGRID) [PMID 36232890]; STIM1 (BioGRID) [PMID 34079125]; STX4 (BioGRID) [PMID 34079125].
TMEM131 interacts with SYNE3 (BioGRID) [PMID 34079125]; TAFAZZIN (IntAct/BioGRID) [PMID 26186194, 28514442, 33961781]; TGOLN2 (BioGRID) [PMID 35696571]; THOC2 (IntAct/BioGRID) [PMID 26496610]; TMEM106A (BioGRID) [PMID 33961781]; TMEM130 (BioGRID) [PMID 33961781]; TMEM87A (BioGRID) [PMID 33961781]; TMPO (BioGRID) [PMID 34079125]; TMPRSS4 (BioGRID) [PMID 34709727]; TMT1A (BioGRID) [PMID 34079125]; TNFSF13B (IntAct/BioGRID) [PMID 26186194, 28514442, 33961781]; TNNC2 (BioGRID) [PMID 33961781]; TOMM20 (IntAct/BioGRID) [PMID 29568061]; TRIM67 (BioGRID) [PMID 36215168]; UQCC1 (BioGRID) [PMID 33961781]; ZRANB1 (BioGRID) [PMID 35944360].